GO term: SRP-dependent cotranslational protein targeting to membrane, signal sequence recognition
Species: Candida albicans SC5314
Database: Gene Ontology annotations
Description: The process in which SRP binds to the signal peptide in a nascent protein, causing protein elongation to pause, during cotranslational membrane targeting.
Identifier: GO:0006617
Synonyms: signal sequence recognition during SRP-dependent cotranslational protein targeting to membrane; SRP-dependent cotranslational membrane targeting, signal sequence recognition; SRP-dependent cotranslational protein-membrane targeting, signal sequence recognition
Parent terms: is a protein-containing complex assembly; part of SRP-dependent cotranslational protein targeting to membrane
Aspect: biological process
Evidence codes: IBA biological aspect of ancestor; IGI genetic interaction

Genes annotated directly (1):
- SEC65 (RNA-binding signal recognition particle subunit): acts upstream of or within, IGI with SGD:S000004573 PMID:9723915 | involved in, IBA
